# ATP-sensitive potassium channel complex

Organism: Homo sapiens
Source: Enrichr library Jensen COMPARTMENTS
Set type: proteins located in a subcellular compartment
Resource: http://compartments.jensenlab.org/

Genes (99):
ABCB5, ABCC8, ABCC9, ACADL, ACE, ACOT7, ADO, ADORA1, AKT1, CALCA, CASP3, CASZ1, CCK, CCT6A, CDKN1C, CRK, CSN3, CYCS, DACT1, DEGS2, EDN1, EDN3, ENSA, FFAR1, FNDC5,
FOXF2, FOXM1, GABRR1, GABRR2, GABRR3, GAL, GART, GCG, GCK, GHRL, GIP, GLI1, GPR119, HADH, HADHA, HCRT, HLA-DOB, HNF4A, HTR4, HTR7, INS, INSC, JUN, KANTR, KCNJ1,
KCNJ10, KCNJ11, KCNJ14, KCNJ3, KCNJ8, KCNQ1, KCNQ4, KLK4, KNG1, KRT86, LAD1, LEP, MGAM, NOS3, NPY, NRK, NUDT6, OSTN, OXT, PDE5A, PDP1, PLSCR3, PMVK, PPARG, PRKG1,
PTGIR, PTGS2, QPCT, RAPGEF3, RASD2, REN, RPIA, SDHA, SEMA3G, SHPK, SLC16A1, SLC2A2, SOSTDC1, SP8, SST, STC1, STX1A, TAC1, TET1, TNF, TRIT1, TRK-CTT2, WDTC1, XK
